Disease: Anterior myocardial infarction
Species: Homo sapiens
Database: DisGeNET, all sources
UMLS: C0340293
Class: Disease or Syndrome

Score below 0.1, mostly text-mined (47):
- ACE (angiotensin I converting enzyme)
- LGALS3 (galectin 3)
- IL6 (interleukin 6)
- MMP9 (matrix metallopeptidase 9)
- SERPINE1 (serpin family E member 1)
- AGT (angiotensinogen)
- AGTR1 (angiotensin II receptor type 1)
- ALB (albumin)
- SERPINC1 (serpin family C member 1)
- BAX (BCL2 associated X, apoptosis regulator)
- CAT (catalase)
- CLU (clusterin)
- COX8A (cytochrome c oxidase subunit 8A)
- CPOX (coproporphyrinogen oxidase)
- FABP3 (fatty acid binding protein 3)
- FGB (fibrinogen beta chain)
- HP (haptoglobin)
- HSPA4 (heat shock protein family A (Hsp70) member 4)
- HSPA5 (heat shock protein family A (Hsp70) member 5)
- IL17A (interleukin 17A)
- MB (myoglobin)
- MT1JP (metallothionein 1J, pseudogene)
- MTHFR (methylenetetrahydrofolate reductase)
- NOS3 (nitric oxide synthase 3)
- NPPB (natriuretic peptide B)
- SERPINA5 (serpin family A member 5)
- CCL22 (C-C motif chemokine ligand 22)
- SLC2A4 (solute carrier family 2 member 4)
- SLC6A6 (solute carrier family 6 member 6)
- SOD1 (superoxide dismutase 1)
- ADAM17 (ADAM metallopeptidase domain 17)
- TLR4 (toll like receptor 4)
- TNF (tumor necrosis factor)
- VEGFA (vascular endothelial growth factor A)
- MSC (musculin)
- COX5A (cytochrome c oxidase subunit 5A)
- PRMT5 (protein arginine methyltransferase 5)
- IL37 (interleukin 37)
- NCAPG2 (non-SMC condensin II complex subunit G2)
- PPP6R3 (protein phosphatase 6 regulatory subunit 3)
- SLC30A6 (solute carrier family 30 member 6)
- PPP1R2C (PPP1R2 family member C)
- DNER (delta/notch like EGF repeat containing)
- NLRP3 (NLR family pyrin domain containing 3)
- MALAT1 (metastasis associated lung adenocarcinoma transcript 1)
- MIR154 (microRNA 154)
- MIR30B (microRNA 30b)
